Transcription factor: pho (pleiohomeotic) (part 2 of 3)
Species: Drosophila melanogaster
Database: TFLink, small- and large-scale evidence

Targets, continued:
CG33109, CG33110, CG33111, CG33116, CG33138-RA, CG33144, CG33155, CG33158, CG33160, CG33160-RA, CG33170, CG33170-RA, CG33171-RE, CG33172, CG33177, CG33178, CG33181, CG33181-RD, CG33203, CG33217, CG33228, CG33228-RA, CG33232-RA, CG33253, CG33256-RA,
CG33268, CG33272, CG33274-RA, CG33275-RC, CG3328, CG33285, CG33288, CG33299, CG33299-RC, CG33301, CG33301-RA, CG33303-RA, CG33339-RA, CG3339, CG33453, CG33465, CG33465-RB, CG3348, CG3349, CG33493, CG33493-RA, CG33513-RC, CG33515-RA, CG33523, CG33523-RD,
CG33543, CG33543-RC, CG3355, CG33555-RA, CG33557, CG33558-RA, CG3358, CG33632, CG33640, CG33654, CG33673, CG33679, CG33679-RA, CG33691-RB, CG33695, CG33725, CG3376, CG33772, CG33777, CG33783, CG33791, CG33791-RB, CG33914, CG33932, CG33939,
CG33946, CG33960-RB, CG33965, CG3397, CG33977-RA, CG33981, CG33995, CG34005, CG34005-RA, CG34005-RB, CG34012-RA, CG34015, CG3402, CG34021, CG34021-RA, CG34022-RA, CG34028, CG34033, CG34033-RA, CG34040, CG34040-RA, CG34045, CG34045-RA, CG34053, CG3407,
CG3408, CG34114-RB, CG34114-RC, CG34117, CG34117-RA, CG34125, CG34125-RA, CG34126, CG34126-RB, CG34132, CG34133, CG34135, CG34135-RB, CG34138, CG34162, CG34162-RB, CG34163, CG34174, CG3419, CG34193, CG34194, CG34199, CG34200, CG34203, CG34205,
CG34207, CG34212, CG34212-RB, CG34217, CG34219, CG34221, CG34223, CG34225, CG34230, CG34231, CG34235, CG34235-RB, CG34248, CG34248-RA, CG34250, CG34256-RA, CG34277, CG34286-RA, CG34288, CG34290, CG34291, CG34296, CG34298, CG34301, CG34302,
CG34305, CG34308, CG34310, CG34312, CG34315, CG34316, CG34325, CG34327, CG34330, CG34330-RA, CG34338, CG34339-RB, CG34345, CG34346-RD, CG34347, CG34348, CG34352-RA, CG34354, CG34354-RE, CG34355, CG3436, CG34367, CG34370, CG34371-RA, CG34376,
CG34377, CG34396, CG34398, CG34398-RA, CG34404, CG34408, CG34409, CG34409-RA, CG34411-RB, CG34415-RC, CG34417, CG34424-RA, CG34432, CG34432-RA, CG34433, CG34433-RA, CG34436, CG34436-RA, CG34457, CG34460, CG34460-RA, CG34461, CG3448, CG3483, CG3494,
CG3500, CG3505, CG3511, CG3520, CG3529, CG3548, CG3552, CG3587, CG3589, CG3594, CG3598, CG3609, CG3618, CG3625, CG3626, CG3630, CG3632, CG3640, CG3641, CG3650, CG3652, CG3662, CG3698, CG3702, CG3704,
CG3726, CG3732, CG3744, CG3764, CG3770, CG3776, CG3777, CG3788, CG3803, CG3808, CG3829, CG3847, CG3862, CG3880, CG3884, CG3894, CG3902, CG3907, CG3918, CG3919, CG3955, CG3961, CG3982, CG3984, CG4004,
CG4022, CG4036, CG4037, CG4042, CG4049, CG4053, CG4069, CG4074, CG4080, CG4098, CG4101, CG41128, CG4116, CG4119, CG4151, CG4168, CG4174, CG4186, CG4199, CG4210, CG4218, CG42232, CG42233, CG42233-RB, CG42245,
CG42245-RA, CG42259, CG42260, CG42260-RA, CG42267-RB, CG42268, CG42269, CG42272, CG42284, CG42286-RA, CG4230, CG42303-RA, CG42304, CG42306, CG42307, CG42313-RA, CG42319, CG42321-RH, CG42324, CG42326, CG42326-RD, CG42330-RE, CG42331, CG42336, CG42337,
CG42340, CG42343-RF, CG42354, CG42360, CG42361, CG42361-RA, CG42371, CG42372, CG42372-RA, CG42374-RA, CG42379, CG4238, CG42380, CG42381, CG42383, CG42388-RF, CG4239, CG42445, CG42446, CG42449, CG42450, CG42488, CG42494, CG42495, CG42496,
CG42497, CG42502, CG42504, CG42505, CG42512, CG42514, CG42516, CG42524, CG42525, CG42526, CG42534, CG42537, CG42541, CG42542, CG42544, CG42550-RA, CG42560-RA, CG42568, CG42588, CG42592, CG42613, CG42658, CG42659, CG42659-RB, CG42662,
CG4267, CG42671, CG42674, CG42675, CG42676, CG42680, CG42688-RA, CG42693, CG42694, CG42697, CG42699, CG42700, CG42713, CG42713-RA, CG42724, CG42725-RA, CG42733, CG42740-RA, CG42741, CG42747, CG42748, CG42749, CG42752, CG42752-RA, CG42775-RA,
CG42779, CG42779-RA, CG42784, CG42788, CG42798, CG42798-RA, CG42806-RB, CG42809, CG42810, CG42813-RA, CG42814-RA, CG4282, CG42823-RA, CG42834, CG42834-RA, CG42847, CG4286, CG4291, CG4293, CG4294, CG43063, CG43070, CG43071-RA, CG43098, CG43102,
CG43103-RA, CG43113, CG43116, CG4313, CG43149, CG43163, CG43167, CG43168, CG43171, CG43178, CG43183, CG43192, CG43203, CG43204, CG43209, CG43219, CG43255, CG43273, CG43277, CG4328, CG43293, CG43296, CG43308, CG43317, CG43318,
CG43326, CG43331, CG43347, CG43348, CG43349, CG43367, CG4338, CG43389, CG43449, CG4360, CG4362, CG4363, CG43658, CG43689, CG43693, CG43703, CG43725, CG43736, CG43737, CG43739, CG4374, CG43742, CG43750, CG43759, CG43776,
CG43783, CG43784, CG43795, CG43799, CG43816, CG4382, CG43844, CG43845, CG43850, CG43851, CG43886, CG43954, CG43965, CG43980, CG43982, CG44037, CG44040, CG44088, CG44153, CG44163, CG44194, CG44227, CG44242, CG44245, CG44247,
CG44249, CG44253, CG44259, CG44286, CG44325, CG44329, CG44355, CG4438, CG4440, CG44405, CG44406, CG44437, CG44438, CG4452, CG44622, CG44624, CG44774, CG44812, CG44837, CG44838, CG4496, CG4497, CG45002, CG45049, CG45067,
CG45071, CG45081, CG45085, CG45086, CG45089, CG45092, CG45099, CG45100, CG45101, CG45105, CG4511, CG45122, CG45263, CG45307, CG4553, CG45544, CG45603, CG4565, CG4570, CG4572, CG4576, CG4577, CG4593, CG4596, CG4598,
CG46059, CG4607, CG4610, CG4611, CG4612, CG4615, CG4617, CG46244, CG4627, CG46280, CG46281, CG4629, CG4630, CG46301, CG46304, CG46308, CG46311, CG46318, CG46320, CG46339, CG46385, CG4639, CG46491, CG4653, CG4658,
CG4660, CG4678, CG4707, CG4733, CG4734, CG4741, CG4744, CG4781, CG4791, CG4806, CG4820, CG4826, CG4829, CG4831, CG4842, CG4853, CG4856, CG4866, CG4880, CG4896, CG4914, CG4927, CG4949, CG4955, CG4956,
CG4962, CG4970, CG4975, CG4984, CG5001, CG5002, CG5003, CG5004, CG5011, CG5043, CG5056, CG5068, CG5080, CG5087, CG5112, CG5114, CG5116, CG5122, CG5126, CG5131, CG5134, CG5135, CG5139, CG5149, CG5151,
CG5180, CG5191, CG5196, CG5214, CG5233, CG5245, CG5255, CG5273, CG5275, CG5276, CG5281, CG5282, CG5292, CG5323, CG5339, CG5346, CG5359, CG5364, CG5376, CG5381, CG5397, CG5435, CG5440, CG5445, CG5446,
CG5447, CG5455, CG5478, CG5500, CG5506, CG5509, CG5510, CG5554, CG5555, CG5556, CG5558, CG5567, CG5569, CG5577, CG5579, CG5584, CG5592, CG5597, CG5611, CG5674, CG5715, CG5727, CG5742, CG5746, CG5758,
CG5767, CG5773, CG5776, CG5787, CG5805, CG5808, CG5822, CG5823, CG5846, CG5853, CG5854, CG5861, CG5877, CG5885, CG5886, CG5888, CG5890, CG5910, CG5913, CG5916, CG5938, CG5946, CG5953, CG5961, CG5986,
CG5989, CG6001, CG6005, CG6006, CG6013, CG6015, CG6028, CG6040, CG6052, CG6055, CG6094, CG6106, CG6118, CG6144, CG6154, CG6178, CG6180, CG6184, CG6195, CG6204, CG6220, CG6230, CG6231, CG6254, CG6282,
CG6290, CG6294, CG6296, CG6299, CG6316, CG6324, CG6333, CG6357, CG6398, CG6409, CG6415, CG6418, CG6420, CG6421, CG6424, CG6425, CG6428, CG6441, CG6443, CG6454, CG6465, CG6472, CG6479, CG6482, CG6497,
CG6537, CG6547-RA, CG6565, CG6574, CG6583, CG6592, CG6607, CG6661, CG6664, CG6678, CG6683, CG6685, CG6695, CG6696, CG6700, CG6707, CG6749, CG6753, CG6761, CG6766, CG6769, CG6785, CG6788, CG6791, CG6833,
CG6854, CG6857, CG6878, CG6891, CG6912, CG6922, CG6927, CG6928, CG6931, CG6959, CG6961, CG6980, CG6983, CG6984, CG6985, CG6994, CG7006, CG7011, CG7024, CG7029, CG7044, CG7054, CG7069, CG7071, CG7091,
CG7101, CG7110, CG7115, CG7120, CG7126, CG7130, CG7133, CG7135, CG7139, CG7148, CG7168, CG7182, CG7183, CG7208, CG7213, CG7220, CG7222, CG7231, CG7239, CG7246, CG7271, CG7272, CG7275, CG7289, CG7295,
CG7326, CG7333, CG7335, CG7352, CG7366, CG7368, CG7369, CG7377, CG7378, CG7379, CG7381, CG7453, CG7488, CG7497, CG7518, CG7523, CG7536, CG7546, CG7550, CG7556, CG7600, CG7606, CG7627, CG7632, CG7656,
CG7668, CG7685, CG7692, CG7702, CG7715, CG7720, CG7728, CG7737, CG7744, CG7745, CG7747, CG7772, CG7778, CG7781, CG7785, CG7789, CG7800, CG7871, CG7878, CG7879, CG7884, CG7896, CG7903, CG7914, CG7920,
CG7943, CG7953, CG7966, CG7968, CG7970, CG7974, CG7987, CG7991, CG7997, CG8006, CG8010, CG8020, CG8026, CG8031, CG8034, CG8043, CG8054, CG8060, CG8064, CG8067, CG8079, CG8089, CG8097, CG8132, CG8142,
CG8155, CG8170, CG8172, CG8176, CG8180, CG8187, CG8204, CG8206, CG8243, CG8249, CG8272, CG8278, CG8281, CG8289, CG8298, CG8300, CG8301, CG8312, CG8314, CG8319, CG8321, CG8343, CG8349, CG8353, CG8360,
CG8366, CG8372, CG8379, CG8389, CG8401, CG8407, CG8446, CG8446-RE, CG8460, CG8468, CG8478, CG8483, CG8492, CG8500, CG8501, CG8508, CG8516, CG8520, CG8526, CG8531, CG8541, CG8545, CG8547, CG8564, CG8568,
CG8569, CG8586, CG8600, CG8613, CG8617, CG8642, CG8668, CG8675, CG8677, CG8679, CG8726, CG8728, CG8736, CG8765, CG8774, CG8777, CG8778, CG8788, CG8810, CG8818, CG8834, CG8837, CG8839, CG8841, CG8851,
CG8861, CG8870, CG8888, CG8892, CG8908, CG8929, CG8945, CG8950, CG8952, CG8993, CG9003, CG9008, CG9016, CG9030, CG9044, CG9067, CG9068, CG9084, CG9095, CG9121, CG9133, CG9135, CG9143, CG9147, CG9150,
CG9171, CG9173, CG9175, CG9205, CG9216, CG9222, CG9240, CG9263, CG9265, CG9281, CG9300, CG9302, CG9313, CG9328, CG9330, CG9331, CG9344, CG9346, CG9356, CG9368, CG9391, CG9394, CG9399, CG9406, CG9416,
CG9427, CG9444, CG9445, CG9449, CG9451, CG9469, CG9471, CG9480, CG9483, CG9485, CG9497, CG9500, CG9503, CG9514, CG9536, CG9547, CG9577, CG9578, CG9582, CG9586, CG9599, CG9609, CG9624, CG9626, CG9632,
CG9641, CG9643, CG9663, CG9672, CG9673, CG9674, CG9676, CG9689, CG9691, CG9702, CG9727, CG9737, CG9743, CG9747, CG9752, CG9782, CG9784, CG9795, CG9798, CG9815, CG9839, CG9875, CG9876, CG9890, CG9896,
CG9899, CG9902, CG9917, CG9922, CG9932, CG9948, CG9967, CG9986, CG9988, CG9992, Charon, chas, ChAT, chb, Chc, Chchd3, Chd1, Chd3, Chd64, CheA29a, CheA56a, CheB38c, CheB42c, CheB42c-RA, CheB93a,
CheB93b, CheB93b-RA, cher, CHES-1-like, CHES-1-like-RA, CHES-1-like-RB, chic, chico, chif, chinmo, chk, CHKov1, CHKov2, ChLD3, chm, chm-RA, Chmp1, CHMP2B, chn, chrb, Chro, ChT, Cht11, Cht12, Cht2,
Cht6, Cht7, ci, CIA30, Ciao1, CIAPIN1, cib, cic, cid, cin, cindr, Cip4, Cip4-RB, Cirl, Cisd2, Ciz1, ck, ckd, CkIalpha, CkIIalpha, CkIIalpha-i3, CkIIbeta, CkIIbeta2, ckn, Cks30A,
Cks85A, cl, Clamp, Claspin, Clbn, Clc, ClC-a, ClC-b, ClC-c, CLIP-190, Cln7, ClpP, ClpX, clu, cmb, cmet, cn, cN-IIIB, Cnb, cnc, Cndp2, CngA, Cngl, cni, cnir,
cnir-RA, cnk, CNMaR, cnn, cno, CNPYb, Coa7, Cog3, Cog7, coil, cola, cold, colt, comt, Con, cona, Cont, conv, Coq10, Coq2, Coq3, Coq8, CoRest, Corin, coro,
corolla, cort, Cortactin, corto, cos, Cox17, COX4, COX5A, COX5B, COX5BL, COX6B, COX7AL2, COX7B, COX7C, Cp16, Cp18, Cp190, Cp38, cpa, cpb, Cpes, Cph, cpo, Cpr, Cpr23B,
Cpr30F, Cpr47Ea, Cpr47Ee, Cpr49Ah, Cpr50Cb, Cpr56F, Cpr62Ba, Cpr62Ba-RB, Cpr62Bb, Cpr64Aa, Cpr64Ab, Cpr64Ac, Cpr64Ad, Cpr65Ax1, Cpr65Ax2, Cpr65Ay, Cpr65Az, Cpr72Ea, Cpr72Ec, Cpr76Ba, Cpr76Bb, Cpr76Bc, Cpr76Bd, Cpr92A, Cpr92F,
Cpr97Ea, Cpsf100, Cpsf160, Cpsf5, Cpsf73, CPT2, cpx, Crag, cranky, CRAT, crb, crc, CrebB, CRIF, Crk, crm, croc, crol, crp, crq, Crtc, cry, Csk, CSN3, CSN4,
CSN5, CSN8, Csp, CstF64, csw, ct, CT19744, CT39356, CtBP, CTCF, ctp, Ctps, Ctr1A, Ctr1A-RA, ctrip, CtsB, CtsL1, CtsL4, cu, cuff, Cul2, Cul5, Culd, cup, cutlet,
cv-2, cv-c, CycA, CycB, CycB3, CycE, CycG, CycH, CycH-RA, CycT, Cyfip, CYLD, Cyp1, Cyp18a1, Cyp303a1, Cyp308a1, cyp33, Cyp4ad1, Cyp4d1, Cyp4d2, Cyp4p1, Cyp6a17, Cyp6a19, Cyp6a22, Cyp6t3,
Cyp6u1, cype, Cypl, CysRS, cyst, cysu, Cyt-b5, Cyt-c-d, D, D1, D12, D19B, D2hgdh, d4, da, DAAM, Daao1, Daao2, Dab, dac, daed, Dak1-RA, dan, danr, dap,
dar1, dare, dati, daw, Daxx, Dbct, dbe, dbeta3GnT, Dbp21E2, dbr, Dbx, dC1GalT6, DCAF12, Dci, dco, DCP1, Dcr-1, Dcr-2, Dcr-2-RA, DCTN1-p150, DCTN3-p24, Dd, Ddc, Ddr, Ddx1,
Deaf1, dec, DEF8, Dek, Dek-RC, del, deltaCOP, deltaCOP-RB, Den1, DENR, Der-1, Der-2, Desat1, Desat2, Det, Df31, Dfd, Dgkepsilon, dgo, dgrn, dgt1, dgt3, dgt5, Dh31, Dh31-R,
Dh31-R-RA, Dh44, Dh44-R2, Dhc1, Dhc16F, Dhc36C, Dhc64C, Dhc93AB, Dhc98D, dhd, Dhdds, DhpD, Dhpr, dia, Diap1, Diap2, Dic1, Dic3, Dic4, Dic61B, did, didum, didum-RC, Diedel2, Dif,
dikar, dimm, dind, DIP-alpha, Dip-B, DIP-beta, Dip-C, DIP-eta, DIP-gamma, DIP-theta, DIP-zeta, DIP2, Dip2-RA, Dis3, Dis3-RA, disco, disco-r, dj-1beta, dlg1, Dlg5, Dlic, Dlip1, Dlip2, Dlip3, Dll,
dlp, dlt, DMAP1, Dmel\CG12688, Dmel\CG30456, dmpd, dmrt93B, dmrt99B, DmsR-1-RA, dmt, Dmtn, Dna2, Dnah3, DnaJ-60, DnaJ-H, DnaJ-H-RB, DNAlig1, DNAlig3, dnc, dnd, dnt, Dnz1, Doa, Doc1, Doc2,
Doc3, dock, dod, Dok, Dolk, dom, Dop1R1, Dop1R2, Dora, dos, Dp, dp-RC, Dp1, dp22, DPCoAC, Dph1, Dph4, Dpit47, Dpm3, dpn, dpp, Dpp10, dpr12, dpr12-RB, dpr13,
dpr13-RB, dpr16, dpr17, dpr17-RA, dpr19, dpr2, dpr20, dpr5, dpr6, dpr8, dpy, Dr, Drat, drd, dre4, Dref, Drep-2-RC, Drep2, Drep3, Drep4, Drgx, Drice, Drip, drk, drm,
drn, Dro, Dronc, drongo, drongo-RC, drongo-RE, drosha, Drp1, Drsl1, ds, Dscam1, Dscam3, Dscam4, dsd, dsd-RA, dsf, dsx, dsx-c73A, Dtg, Duba, DUBAI, Duox, dup, Dus1, Dus2,
Dus3, Dus4, dUTPase, dve, dwg, dx, dy, Dyrk2, Dyrk3, Dyro, Dys, dysf, e, E(bx), E(Pc), E(spl)m2-BFM, E(spl)m8-HLH, E(spl)malpha-BFM, E(spl)mbeta-HLH, E(spl)mdelta-HLH, E(spl)mgamma-HLH, E(var)3-9, e(y)2, E(z), E2f1,
E2f2, E3, E5, Eaat1, Eaat2, Eaf6, eag, ear, eas, east, east-RB, Eato, ebi, ebo, ec, ecd, Echs1, eco, EcR, ed, ed-RA, Edg91, edl, EDTP, eEF1alpha1,
eEF1beta, eEF1delta, eEF1gamma, eEF2, eEF5, eff, eg, Egfr, Egfrap, egg, egh, egl, Eglp1, Eglp4, Egm, Eh, eIF1, eIF1A, eIF2alpha, eIF2B-gamma-RA, eIF2Bbeta, eIF2Bdelta, eIF2Bepsilon, eIF2Bgamma, eIF2gamma,
eIF3a, eIF3c, eIF3d1, eIF3f1, eIF3h, eIF3j, eIF3k, eIF3m, eIF4A, eIF4B, eIF4E1, eIF4E3, eIF4E6, eIF4EHP, eIF4G1, eIF4G2, eIF4H1, eIF5B, eIF5B-RB, eIF6, Eip63E, Eip74EF, Eip75B, Eip78C, Eip93F,
elav, elB, Elba1, elg1, elgi, elm, Elo68alpha, EloA, EloB, Elovl7, Elp1, Elp2, Elp3, Elp5, Elp6, ema, emb, EMC1, EMC3, EMC4, EMC5, EMC6, EMC7, EMC8-9, emp,
EMRE, ems, en, ena, enc, EndoGI, ENGase, Eno, enok, enok-RA, ens, ens-RA, Ent1, Epac, Ephrin, epsilonCOP, epsilonTry, Ercc1, eRF1, eRF3, ergic53, erm, ERp44, ERp60, ERR,
esc, esg, esn, Est-Q, Esyt2, et, etaTry, Etf-QO, Etfb, Etl1, Ets21C, Ets65A, Ets96B, Ets98B, eve, Exd2, exex, Exn, Exo70, exu, ey, eya, eyg, eyg-RA, f,
f-cup, Fa2h, fab1, faf, Faf2, fal, Fam92, Fancd2, FANCI, Fancl, Fancm, FarO, fas, fas-RA, Fas1, Fas2, Fas3, FASN1, FASN2, Fatp1, Fatp2, fax, fbl, Fbl6, Fbw5,
Fbxl4, Fbxl7, fd102C, fd59A, fd96Ca, fd96Cb, Fdh, fdl, Fdx2, FeCH, Fem-1, Fen1, feo, FER, Fer1, Fer1HCH, Fer1HCH-RB, Fer2, Fer2-RA, Fer2LCH, Fer3, Fgop2, fh, Fhos, Fib,
Fibp, Fic, Fife, FIG4, Fim, Fim-RC, Fim-RD, fipi, firl, Fis1, fiz, fj, Fkbp12, Fkbp39, Fkbp59, fkh, fl(2)d, Flad2, flap, FLASH, flfl, fliI, flip, fln, flw,
flz, Fmr1, FMRFa, fng, Fntb, fog, foi, fok, for, FoxK, foxo, FoxP, Fpgs2, fra, fra-RA, frc, FRG1, frj, Frl, Frq, Frq2, fru, fry, fs(1)h, fs(1)N,
Fs(2)Ket, fsd, Fsh-RB, Fsn, ft, ftz-f1, FucTB, Fum1, Fum2, fus, fusl, fuss, futsch, fuz, fw, fwd, fz2, fz3, fz4, fzr2, fzy, g, G6P, G9a, Gad1,
Gale, galectin, galectin-RA, Galk, galla-1, Galphai, Galphao, Galphaq, Galphas, GalT1, gammaSnap2, gammaTub23C, gammaTub37C, GAPcenA, GAPsec, garz, Gas41, Gasp, Gasz, GatA, GATAe, GatB, GatC, gbb, Gbeta13F,
Gbeta5, Gbeta76C, GC, GC1, GC2, GCC88, gce, gce-RA, Gclc, Gclm, gcm, gcm2, Gcn5, Gcna, GCS2beta, gd, Gdap2, gdl, Gef26-RC, gem, Gem2, Gem4b, geminin, Gen, Gfat1,
Gfat2, Gfrl, gfzf, Gga, Ggamma1, Ggamma30A, Ggt-1, gh06087, ghi, GIIIspla2, GILT1, Gint3, gish, Git, Gk2, gkt, gl, GLaz, GLaz-RA, GlcAT-I, GlcAT-S, GlcT, Gle1, glec, Glg1,
Gli, GlnRS, glo, glob2, Glos, GLS, GluClalpha, GluRIID, GluRS-m, Glut1, Glut4EF, Glyp, Gmap, Gmer, gNacalpha, GNBP3, Gnpat, Gnpnat, gny, goe, gol, Gorab, Gos28, Got2, Got2-RA,
Gp150, Gp150-RC, Gp210, Gp93, Gpat4, Gpdh1, Gpi1-RA, Gpo1, gpp, Gprk2, gprs, Gr21a, Gr22f, Gr28b, Gr61a, Gr64e, Gr85a, Gr89a, Gr8a, Gr93d, Gr98a, Gr9a, GramD1B, grau, Grd,
grh, grim, Grip128, Grip71, Grip84, Grip91, GrlHz, grn, gro, grp, grsm, Grx3, gry, gry-RB, gs, Gs2, gsb, gsb-n, Gsc, GstD1, GstD11, GstD9, GstD9-RA, GstE10, GstE12,
GstE13, GstE14, GstE2, GstO1, GstO3, GstT4, GstZ2, gt, Gtpx, gudu, Gug, gukh, GV1, gw, gwl, GYC, Gyc76C, Gyc89Db, Gycbeta100B, gzl, H, h-cup, H15, H2.0, Hacd1,
Hacd2, Hacl, haf, haf-RA, Hakai, halo, halo-RB, ham, hang, Hap40, Hayan, hb, hbn, hbs, hbs-RB, HBS1, hbt, Hcf, HDAC3, HDAC4, HDAC4-RB, heca, hdm, hebe, hec,
Hecw, Hel25E, Hel89B, Helz, Hem, HemK2, hep, heph, HERC2, Herc4, Herp, Hers, Hesr, Hex-A, Hex-C, Hexim, Hexo1, Hey, hfp, hfw, Hgsnat, HGTX, hh, Hibch, hid,
Him, Hinfp, HINT1, HIP, HIP-R, Hip14, Hipk, HIPP1, Hira, His1:CG33864, His2Av, His3, His3.3A, His3.3B, His4:CG31611, HisCl1, HisRS, hiw, Hk, hkb, HLH3B, HLH4C, Hmbs, HmgD, Hmgs,
HmgZ, Hml, Hmt-1, Hmt4-20, Hmu, Hmu-RA, hmw, Hmx, Hnf4, hng1, hng2, hng3, HnRNP-K, Ho, hob, hoe1, hoip, hoka, homer, homer-RB, Hou, HP1b, HP1D3csd, HP4, Hph,
hpo, hppy, HPS1, HPS4, Hr3, Hr38, Hr39, Hr4, Hr51, Hr78, Hr83, Hr96, Hrb27C, Hrb87F, Hrb98DE, Hrs, Hs2st, Hs3st-B, Hs6st, Hsc70-3, Hsc70-4, Hsc70-5, Hsdl2, Hsepi, Hsf,
Hsl, Hsp110, Hsp22, Hsp60A, Hsp67Ba, Hsp67Bc, Hsp68, Hsp70Ba, Hsp83, HSPC300, hth, htk, HtrA2, hts, htt, Hus1-like, hyd, Hydr1, Hyls1, hyx, hzg, I-2, I-t, IA-2, Ibf1,
Ibf2, Ice1, ich, icln, idc, Ide, Idgf5, Idh, Idh-RC, Idh3b, Idh3g, Idi, Ids, if, ifc, IFT43, IFT52, igl, Ih, Ih-RF, Ih-RH, IKKbeta, IKKepsilon, IleRS, Ilk,
Ilp1, Ilp2, Ilp5, IM18, IM33, imd, Imp, Impbeta11, ImpE1, ImpE2, ImpE3, ImpL2, inaE, inaF-D, inc, Incenp, ind, Indy, ine, Ing5, Ino80, INPP5E, InR, insb, insc,
IntS1, IntS2, IntS6, IntS8, inv, Invadolysin, Inx2, Inx3, IP3K1, IP3K1-RA, IPIP, iPLA2-VIA, Ipp, Ir-RC, Ir25a, Ir47a, Ir48b, Ir48c, Ir51b, Ir52b, Ir56c, Ir60e, Ir75c, Ir76a, Ir85a,
Ir85a-RA, Ir93a, Ir94e, Ir94f, Irc, ire-1-RC, Ire1, Iris, Irk1, Irk2, Irk2-RB, Irp-1A, IRSp53, IscU, Isha, isoQC, Ist1, Iswi, ItgaPS5, ITP, itpl1, itpl2, Itpr, jagn, janA,
janB, jar, Jarid2, Jasper, jb, jbug, jeb, jef, jet, jet-RA, Jhbp4, Jhe2, Jhedup, Jheh2, jigr1, JIL-1, jim, jing, JMJD6, JMJD7, jog-RB, Jon65Ai, Jon65Aii, Jon65Aii-RA, Jon65Aiv,
Jon99Ci, Jon99Cii, Jon99Ciii, jp, Jra, js, JTBR, jumu, Jupiter, jus, jvl, Jwa, JYalpha, Kah, kairos, kal-1-RA, Kal1, Kank, Kap-alpha3, Kap3, kappaB-Ras, kappaTry, kar, kat-60L1, Kat60,
kat80, katanin-60-RA, kay, kcc, KCNQ, KCNQ-RE, KdelR, Kdm2, Kdm3, Kdm4B, Kdm5, kdn, Keap1, Kebab, kek1, kek1-RA, kek2, kek2-RA, kek3, kel, ken, kermit, key, KFase, Khc,
Kif3C, kipf, kirre, kirre-RA, kis, kis-RA, kis-RC, klar, klg, Klp10A, Klp67A, Klp98A, klu, Kmn2, kmr, kn, kni, knk, knrl, ko, koi, koi-RA, koko-RF, kon, KP78a,
KP78b, Kpc1, Kpc2, Kr, Kr-h1, Kr-h2, kra, kraken, kri, krimp, krz, ksh, kst, Ktl, kto, ktub, kuk, kuk-RB, Kul, kune, kuz, L, l(1)10Bb, l(1)G0320, l(2)05714,
l(2)05714-RB, l(2)34Fd, l(2)37Cd, l(2)dtl, l(2)gd1, l(2)gl, l(2)k01209, l(2)k04810, l(2)k05819, l(2)k05819-RB, l(2)k09022, l(2)k09913, l(2)k10201, l(2)not2, l(2)SH0834, l(3)07882, l(3)73Ah, l(3)80Fj, l(3)82Fd-RB, l(3)82Fd-RG, l(3)82Fd-RJ, l(3)82Fd-RM, l(3)82Fd-RN, l(3)82Fd-RQ, l(3)L1231
